STX11 (Homo sapiens): relations recorded in curated interaction databases

STX11 interacts with A2M (IntAct) [PMID 32814053]; AIRIM (IntAct/BioGRID) [PMID 25416956, 32296183]; ANKHD1 (IntAct/BioGRID) [PMID 28514442, 33961781]; ANKRD17 (IntAct/BioGRID) [PMID 28514442, 33961781]; APP (BioGRID) [PMID 21832049]; ATN1 (IntAct) [PMID 32814053]; AXIN1 (IntAct/BioGRID) [PMID 26871637]; AXIN2 (IntAct/BioGRID) [PMID 32296183]; BACE2 (IntAct) [PMID 32814053]; BLOC1S6 (IntAct/BioGRID) [PMID 25416956, 32296183]; BORCS5 (IntAct/BioGRID) [PMID 28514442, 33961781]; BRK1 (IntAct/BioGRID) [PMID 28514442, 33961781]; BYSL (IntAct/BioGRID) [PMID 25416956, 32296183]; CARD9 (IntAct/BioGRID) [PMID 25416956]; CCBE1 (IntAct/BioGRID) [PMID 25416956]; CCDC120 (IntAct/BioGRID) [PMID 32296183]; CCDC125 (IntAct/BioGRID) [PMID 32296183]; CCDC184 (IntAct/BioGRID) [PMID 25416956, 32296183]; CCDC196 (IntAct/BioGRID) [PMID 32296183]; CCDC33 (BioGRID) [PMID 25416956]; CCHCR1 (IntAct/BioGRID) [PMID 28514442, 30886144, 32296183]; CCNK (IntAct/BioGRID) [PMID 16189514]; CD177 (IntAct) [PMID 21193407]; CDCA7L (IntAct/BioGRID) [PMID 25416956]; CDR2 (IntAct/BioGRID) [PMID 28514442].
STX11 interacts with CDR2L (IntAct/BioGRID) [PMID 32296183]; COL26A1 (IntAct) [PMID 32814053]; CRYAA (IntAct) [PMID 32814053]; CRYBA4 (IntAct/BioGRID) [PMID 25910212]; CTBP2 (BioGRID) [PMID 21988832]; CWF19L2 (IntAct/BioGRID) [PMID 25416956]; DISC1 (IntAct/BioGRID) [PMID 28514442, 32296183, 33961781]; DNAJB6 (IntAct) [PMID 32814053]; DNM2 (IntAct) [PMID 32814053]; DUSP29 (IntAct/BioGRID) [PMID 32296183]; EIF1AD (IntAct/BioGRID) [PMID 25416956, 32296183]; EIF2B5 (IntAct/BioGRID) [PMID 32296183, 33961781]; ELAVL1 (BioGRID) [PMID 19322201]; EXOC4 (IntAct/BioGRID) [PMID 28514442, 33961781]; EXOC5 (IntAct/BioGRID) [PMID 28514442, 33961781]; EXOC6 (IntAct/BioGRID) [PMID 28514442, 33961781]; EXOC7 (IntAct/BioGRID) [PMID 28514442, 33961781]; FAM110A (IntAct/BioGRID) [PMID 25416956]; FAM161A (IntAct/BioGRID) [PMID 25416956]; FAM161B (IntAct/BioGRID) [PMID 32296183]; FAM74A4 (IntAct/BioGRID) [PMID 25416956]; FAM74A6 (IntAct) [PMID 25416956]; FAM90A1 (IntAct/BioGRID) [PMID 25416956]; FARS2 (IntAct/BioGRID) [PMID 25416956]; FKBP15 (IntAct/BioGRID) [PMID 28514442, 33961781].
STX11 interacts with GIPC1 (IntAct) [PMID 32814053]; GLE1 (IntAct) [PMID 32814053]; GOLGA8DP (IntAct) [PMID 25416956]; GOLGA8EP (BioGRID) [PMID 25416956]; GOLGA8F (IntAct/BioGRID) [PMID 25416956]; GOLGA8G (IntAct) [PMID 25416956]; GOSR1 (IntAct/BioGRID) [PMID 28514442, 33961781]; HAUS1 (IntAct/BioGRID) [PMID 25416956]; HGS (IntAct/BioGRID) [PMID 26871637]; HOXA1 (IntAct/BioGRID) [PMID 32296183]; HSBP1 (IntAct/BioGRID) [PMID 28514442, 33961781]; IKBKG (BioGRID) [PMID 21988832]; IKZF3 (IntAct/BioGRID) [PMID 25416956]; ITPRID2 (IntAct/BioGRID) [PMID 28514442, 33961781]; KAT5 (IntAct/BioGRID) [PMID 25416956, 32296183]; KCMF1 (BioGRID) [PMID 33961781]; KCTD9 (IntAct/BioGRID) [PMID 25416956]; KDM1A (IntAct/BioGRID) [PMID 23455924]; KIF14 (BioGRID) [PMID 31586073]; KIF7 (IntAct/BioGRID) [PMID 28514442, 33961781]; KIFC3 (IntAct/BioGRID) [PMID 30886144, 32296183]; KLC3 (IntAct/BioGRID) [PMID 25416956]; KLF11 (IntAct) [PMID 32814053]; KLK6 (IntAct) [PMID 32814053]; KRT75 (IntAct/BioGRID) [PMID 32296183].
STX11 interacts with KXD1 (IntAct/BioGRID/HPRD) [PMID 16189514]; LENG1 (IntAct/BioGRID) [PMID 25416956]; LONRF1 (IntAct/BioGRID) [PMID 25416956]; LRRC1 (IntAct/BioGRID) [PMID 28514442, 33961781]; MAGOHB (IntAct/BioGRID) [PMID 32296183]; MAP1LC3B (BioGRID) [PMID 27791468]; MBD3L1 (IntAct/BioGRID) [PMID 32296183]; MBIP (IntAct/BioGRID) [PMID 25416956]; MECP2 (IntAct) [PMID 32814053]; MEOX2 (IntAct/BioGRID) [PMID 25416956]; MFAP1 (IntAct/BioGRID) [PMID 25416956]; MID2 (IntAct/BioGRID) [PMID 25416956]; MIS18A (IntAct/BioGRID) [PMID 32296183]; MTCL2 (IntAct/BioGRID) [PMID 32296183]; NAPA (BioGRID) [PMID 33961781]; NDC80 (IntAct/BioGRID) [PMID 25416956]; NDE1 (IntAct/BioGRID) [PMID 28514442, 33961781]; NDFIP1 (BioGRID) [PMID 33961781]; NTAQ1 (IntAct/BioGRID) [PMID 25416956]; NUP155 (BioGRID) [PMID 33961781]; PAK1 (IntAct) [PMID 32814053]; PCYT1A (IntAct/BioGRID) [PMID 28514442]; PDZRN3 (IntAct/BioGRID) [PMID 28514442, 33961781]; PKN1 (IntAct/BioGRID) [PMID 32296183]; PPFIA1 (IntAct/BioGRID) [PMID 28514442, 33961781].
STX11 interacts with PPP1R18 (IntAct/BioGRID) [PMID 25416956, 32296183]; PRKAB2 (IntAct/BioGRID) [PMID 24722188, 25416956]; PRPF18 (IntAct/BioGRID) [PMID 32296183]; PRPF31 (IntAct/BioGRID) [PMID 25416956, 25910212]; PSMA3 (IntAct/BioGRID/HPRD) [PMID 16169070]; PSMC3 (IntAct/BioGRID/HPRD) [PMID 16169070]; PTPRS (IntAct/BioGRID) [PMID 28514442]; RAD51D (IntAct/BioGRID) [PMID 32296183]; RCBTB2 (IntAct/BioGRID) [PMID 28514442]; REPS1 (IntAct/BioGRID) [PMID 28514442, 33961781]; RNF6 (BioGRID) [PMID 26871637]; RNF8 (IntAct/BioGRID) [PMID 32296183]; RNPS1 (IntAct/BioGRID) [PMID 32296183]; RUNX1T1 (IntAct/BioGRID) [PMID 25416956]; SCNM1 (IntAct/BioGRID) [PMID 32296183]; SCNN1D (IntAct/BioGRID) [PMID 28514442, 33961781]; SH2D4A (IntAct/BioGRID) [PMID 25416956]; SHC3 (IntAct/BioGRID) [PMID 32296183]; SIKE1 (IntAct/BioGRID) [PMID 28514442, 32296183, 33961781]; SLC38A2 (IntAct/BioGRID/HPRD) [PMID 16169070]; SMARCE1 (IntAct/BioGRID) [PMID 25416956]; SNAP23 (IntAct/BioGRID/HPRD) [PMID 10036234, 16189514, 21900206, 25416956, 25748427, 28514442 and 2 more]; SNAP25 (IntAct/BioGRID/HPRD) [PMID 16169070, 16189514, 32296183]; SNAP29 (BioGRID) [PMID 33961781]; SNX3 (IntAct/HPRD) [PMID 16169070].
STX11 interacts with SPRED1 (IntAct) [PMID 32814053]; STX10 (IntAct/BioGRID) [PMID 28514442, 33961781]; STX1A (IntAct/BioGRID) [PMID 32296183]; STX4 (IntAct/BioGRID) [PMID 32296183]; STX6 (IntAct/BioGRID) [PMID 28514442, 33961781]; STX8 (IntAct/BioGRID) [PMID 28514442, 33961781]; STXBP1 (IntAct/BioGRID) [PMID 25416956, 25910212, 28514442, 33961781]; STXBP2 (IntAct/BioGRID) [PMID 19804848, 19884660, 28514442, 33961781]; STXBP5 (IntAct/BioGRID) [PMID 28514442, 33961781]; SUV39H1 (IntAct/BioGRID) [PMID 23455924]; TADA3 (IntAct/BioGRID) [PMID 32296183]; TAF6L (IntAct/BioGRID/HPRD) [PMID 16189514]; TBK1 (IntAct/BioGRID) [PMID 21988832, 28514442, 33961781]; TCEA2 (IntAct/BioGRID) [PMID 32296183]; TCF4 (IntAct/BioGRID) [PMID 25416956]; TLE5 (IntAct/BioGRID) [PMID 25416956, 32296183]; TNFRSF21 (IntAct/BioGRID) [PMID 21900206]; TOR1A (IntAct) [PMID 32814053]; TRIM41 (IntAct/BioGRID) [PMID 32296183]; TSGA10IP (IntAct/BioGRID) [PMID 32296183]; UBASH3A (IntAct/BioGRID) [PMID 32296183]; UBR4 (IntAct/BioGRID) [PMID 28514442]; UBR5 (IntAct/BioGRID) [PMID 28514442]; USHBP1 (IntAct/BioGRID) [PMID 25416956]; VAMP2 (IntAct/BioGRID/HPRD) [PMID 10036234, 28514442, 33961781].
STX11 interacts with VAMP3 (IntAct/BioGRID) [PMID 28514442, 33961781]; VAMP4 (IntAct/BioGRID) [PMID 28514442, 33961781]; VAMP8 (IntAct/BioGRID) [PMID 25748427, 28514442, 33961781]; VPS52 (IntAct/BioGRID) [PMID 25416956]; VTI1A (BioGRID) [PMID 33961781]; VTI1B (IntAct/BioGRID) [PMID 28514442, 33961781]; WARS2 (HPRD) [PMID 16189514]; YKT6 (IntAct/BioGRID) [PMID 28514442, 33961781]; ZCCHC10 (IntAct/BioGRID) [PMID 25416956]; ZNF19 (IntAct/BioGRID) [PMID 32296183]; ZNF250 (IntAct) [PMID 30886144]; ZNF417 (IntAct/BioGRID) [PMID 25416956, 32296183]; ZNF587 (IntAct/BioGRID) [PMID 25416956, 32296183]; ZWINT (IntAct/BioGRID) [PMID 28514442, 33961781].
STX11 is in a complex with FHL5 (CORUM) [PMID 11046156]; SNAP23 (CORUM) [PMID 10036234]; VAMP2 (CORUM) [PMID 10036234].